Organism: Caenorhabditis elegans
Source: Alliance of Genome Resources disease annotations
Evidence codes: IEA electronic annotation

Associated genes (1):
- wdfy-3 (WD repeat and FYVE domain-containing protein 3): implicated via orthology, IEA based on BPH1 (Sce)

Disease: Chediak-Higashi syndrome
A syndrome characterized by oculocutaneous albinism, immune deficiency, coagulation deficiency and neuropathy and that has material basis in homozygous or compound heterozygous mutation in the lysosomal trafficking regulator gene (LYST) on chromosome 1q42.
Identifier: DOID:2935
Synonyms: Chediak - Steinbrinck anomaly; Chediak-Steinbrinck-Higashi syndrome; CHS; Chédiak-Higashi syndrome; neutropenia and hyperlymphocytosis with large granular lymphocytes; oculocutaneous albinism with leukocyte defect
Parent terms: is a autosomal recessive disease; is a phagocyte bactericidal dysfunction; is a Syndromic Oculocutaneous Albinism; is a Hereditary Autoinflammatory Diseases
